Organism: Homo sapiens
Source: miEAA, NPInter mature

microRNAs (5):
- hsa-miR-103a-2-5p
- hsa-miR-330-3p
- hsa-miR-370-3p
- hsa-miR-376c-3p
- hsa-miR-6893-3p

microRNA set: ORC4
